# Increased body mass index

Organism: Homo sapiens
Source: Human Phenotype Ontology gene annotations

Abnormally increased weight-to-height squared ratio, calculated by dividing the individual's weight in kilograms by the square of the individual's height in meters and used as an indicator of overweight compared to averages.

Genes with this phenotype in their diseases (5):
- THOC2 (THO complex subunit 2): intellectual developmental disorder, X-linked, syndromic, Kumar type (OMIM:300957, very rare)
- FLT1 (fms related receptor tyrosine kinase 1): Preeclampsia (ORPHA:275555, occasional)
- STOX1 (storkhead box 1): Preeclampsia (ORPHA:275555, occasional)
- THRA (thyroid hormone receptor alpha): congenital nongoitrous hypothyroidism 6 (OMIM:614450)
- CORIN (corin, serine peptidase): Preeclampsia (ORPHA:275555, occasional)

Identifier: HP:0031418
Synonyms: Increased BMI
Parent terms: is a Abnormality of body mass index
